Gene list: PMC3958134-tx400402j Si 004.xlsx-PS up-Unnamed 5
Species: Homo sapiens
Database: Enrichr library Rummagene signatures
Study: PMC3958134
Set type: gene sets mined from supplementary tables of open-access papers
Resource: https://rummagene.com/

Labelled up (326):
RASEF, PALM2AKAP2, DKK3, SLC46A3, SAMD4A, ATRNL1, KIT, EYA4, CYB5A, KRT8, ENC1, TACC1, SLC27A6, GABRB3, RIMS2, LACTB, NOCT, DLC1, NEGR1, AJAP1, PRKCH, SLC2A14, CPED1, RNF43, HOPX,
SP140, CYRIA, SGPP1, ABAT, ARRB1, AK4, TOX, G0S2, THBS2, LPAR3, ADGRG6, AK4P3, RAC2, MATCAP2, LZTS1, CAV2, ARAP2, SLC30A4, STEAP1, PDIA5, SLC10A4, RCAN1, MID1IP1, FKBP14, NMRK1,
ASB9, GRIA2, GLS, ANGPT1, VGLL1, COL14A1, KLHL41, HLA-DQB1, KDELR3, GMFG, LNX1, LACC1, CCDC3, RHOJ, TENM1, CHRM3, NPNT, ASTN2, ITM2A, TRIM38, PKM, SPAG6, BAZ1A, PXDC1, HSPA4L,
PDLIM3, IER3, SAT1, SIX1, GNAS, FUT4, GJB2, PLAAT1, INPP4B, MT2A, CHGB, SSTR2, SCG3, MAF, GSTM3, EHD4, CLDN10, SLC1A1, LYST, SLC16A7, ELF3, SLITRK1, RHOBTB3, CAV1, SLC4A11,
AKR1C4, WIPI1, PLXDC1, CRIP1, SPOCK1, RASL12, PLP2, HACD1, ONECUT2, SEL1L3, FKBP1A, F2RL1, P4HA2, NLN, KIRREL3, TNFRSF11B, MCOLN3, MYLIP, RAB40AL, SLC7A10, RAB27B, JCAD, ABCB6, TRIB3, MUC15,
DLX3, ADAMTS1, BACE2, CEP85L, RFLNB, HGF, OXR1, PFKP, ALX1, PREX1, IFITM1, HSPA12A, CREB5, CCNA1, GRHL2, EPSTI1, GATA3, FKBP1C, SLC43A1, ASPHD1, TRIM14, EDNRA, SERPINB9, EGFR, MYOF,
TENT5C, POSTN, GYPC, FN1, NME8, S100A11, PLXNA2, PRSS12, ZNF750, HCK, ADGRL4, RUNDC3B, TENT5B, ZIC3, WFDC2, PTGER3, KCNK1, PMAIP1, RPRML, MAOA, PDGFRA, AP1S3, CPNE4, ZFP42, SDF2L1,
ALDH1L2, COL5A3, STEAP1B, RGS5, GABRA2, ADAM28, PRNP, SCFD2, ANXA11, LYPD6, UNC5C, OSTF1, SH2D5, CDON, DCX, FBXO2, NFE2L3, CNTN1, RNASE4, IRF6, NSG1, TC2N, STC1, IFITM3, ATP6V0D2,
CYP26B1, CDC42EP5, CA3, GBX2, SLC2A3, CXCL6, PPP1R3C, SMARCA2, WIF1, SFN, ERP27, PRRG1, EOGT, KLF9, LGALS8, STXBP6, N4BP2L1, CDH10, BBS9, ALKAL2, USP43, GNG4, RAB40B, CHGA, RAB31,
ACSL1, SEPTIN6, RIPOR2, OLFML2B, CLDN4, RASSF5, CHCHD4, DENND4A, ARHGEF3, ITGA8, AFAP1L1, IDH3A, PPP2R2C, ITPR2, MT1X, HK2, SCN1A, HPDL, ENPP1, PPARA, THRB, CDH11, NPPB, RNF217, NMNAT2,
LMF1, AKR1C1, CLSTN2, RAB40A, SLC16A3, PDLIM1, HLA-DQB2, GALE, KLKB1, PGK1, SRPX, SLC35D3, ANKRD1, OGDHL, ICAM4, STYK1, PLCE1, EMP1, PNLIPRP2, SYNM, TKTL1, SEZ6, MSX2, PPM1J, GRIA4,
RHOQ, CRABP1, BMP4, FAR2, NFIA, MCL1, TAGLN2, ALCAM, ATP10B, RAB20, CA8, CYTL1, ODAD3, CARD19, PDE3A, ITPR1, PDE4DIP, COMTD1, CHN2, AKR1C3, S100A6, ADGRB3, ELMOD1, ELF5, CEP126,
RASGRP2, JUN, CXCL5, AKR1C2, GLRX2, RIOX2, TMOD2, SP140L, DUSP10, NR3C1, SYTL5, KLF15, DNM3, CDK6, UCHL3, FAM162A, ESRP1, NRXN1, SCNN1G, POU2F3, ARHGAP18, SLC25A12, SLC19A3, NRIP1, FOXG1,
DYNC1I1
